Quadriplegia
Homo sapiens, Enrichr library GeDiPNet 2023

Set type: genes associated with a disease
Resource: http://gedipnet.bicnirrh.res.in/

Genes (30):
ALS2, NADK2, NNT, PRPS1, CACNA1S, TBCD, MC2R, ARX, TRAPPC2L, TFG, NHLRC2, STAR, AIFM1, KRAS, FGFR1, KCNT1, GABRA3, KCNJ18, MECP2, BCAP31, SLC6A3, DPYD, ALDH18A1, MRAP, PMP22,
IRF2BPL, PNKP, ARSA, TXNRD2, PRF1
